Disease: Pilomatrixoma
Species: Homo sapiens
Database: DisGeNET, curated associations
UMLS: C0206711
Class: Neoplastic Process

Associated genes (4):
- CTNNB1 (catenin beta 1): score 0.80; CTD, ORPHANET, UNIPROT; 3 papers
- MUTYH (mutY DNA glycosylase): score 0.40; CTD; 0 papers
- OVOL1 (ovo like transcriptional repressor 1): score 0.31; CTD; 1 papers
- OVOL2 (ovo like zinc finger 2): score 0.31; CTD; 1 papers
